immunodeficiency 24
Caenorhabditis elegans, Alliance of Genome Resources disease annotations

A severe combined immunodeficiency characterized by impaired proliferation of activated T and B cells in response to antigen receptor-mediated activation that has material basis in homozygous or compound heterozygous mutation in the CTPS1 gene on chromosome 1p34.2.

Identifier: DOID:0111938
Synonyms: COMBINED IMMUNODEFICIENCY DUE TO CTPS1 DEFICIENCY; CTPS1-RELATED CONDITION; IMD24; SCID due to CTPS1 deficiency; severe combined immunodeficiency due to CTPS1 deficiency
Parent terms: is a autosomal recessive disease; is a severe combined immunodeficiency
Evidence codes: IEA electronic annotation

Associated genes (1):
- ctps-1 (CTP synthase): implicated via orthology, IEA based on CTPS1 (Hsa), Ctps1 (Mmu)
